decreased dopaminergic neuron number
Mus musculus (genes given as human orthologs), Harmonizome dataset MPO Gene-Phenotype Associations

fewer than normal numbers of the neurons that utilize dopamine as a neurotransmitter (Mammalian Phenotype Ontology, MP_0011448)

Link: http://www.informatics.jax.org/searches/Phat.cgi?id=MP:0011448
Set type: phenotype
Association: gene-phenotype associations from phenotyping studies of knockout mice
Measurement: association by various assays depending on phenotype

Genes (18):
- SLC6A3 (solute carrier family 6 member 3)
- EN1 (engrailed homeobox 1)
- NTRK2 (neurotrophic receptor tyrosine kinase 2)
- SLC18A2 (solute carrier family 18 member A2)
- CHRNA4 (cholinergic receptor nicotinic alpha 4 subunit)
- DRD2 (dopamine receptor D2)
- NR4A2 (nuclear receptor subfamily 4 group A member 2)
- ADCYAP1 (adenylate cyclase activating polypeptide 1)
- KCNJ6 (potassium inwardly rectifying channel subfamily J member 6)
- TSHR (thyroid stimulating hormone receptor)
- LMX1A (LIM homeobox transcription factor 1 alpha)
- SNCG (synuclein gamma)
- SNCA (synuclein alpha)
- TGFB2 (transforming growth factor beta 2)
- HIPK2 (homeodomain interacting protein kinase 2)
- PRKN (parkin RBR E3 ubiquitin protein ligase)
- PITX3 (paired like homeodomain 3)
- FERD3L (Fer3 like bHLH transcription factor)
